RASAL1 (Homo sapiens): relations recorded in curated interaction databases

RASAL1 interacts with ATF2 (BIND) [PMID 15546613]; BCL6 (BIND) [PMID 15531890]; CREBBP (BIND) [PMID 15616580]; E2F1 (BIND) [PMID 11799066, 11799067]; E2F4 (BIND) [PMID 11799066, 11799067, 15525513, 15782160]; ELP3 (BIND) [PMID 15616580]; FOXO3 (BIND) [PMID 15084260]; GAPVD1 (BioGRID) [PMID 26344197]; H3-3A (BIND) [PMID 15616580]; H3-3B (BIND) [PMID 15616580]; H3-4 (BIND) [PMID 16025112]; H4C1 (BIND) [PMID 15616580]; H4C11 (BIND) [PMID 15616580]; H4C12 (BIND) [PMID 15616580]; H4C13 (BIND) [PMID 15616580]; H4C14 (BIND) [PMID 15616580]; H4C15 (BIND) [PMID 15616580]; H4C16 (BIND) [PMID 15616580]; H4C2 (BIND) [PMID 15616580]; H4C3 (BIND) [PMID 15616580]; H4C4 (BIND) [PMID 15616580]; H4C5 (BIND) [PMID 15616580]; H4C6 (BIND) [PMID 15616580]; H4C8 (BIND) [PMID 15616580]; H4C9 (BIND) [PMID 15616580].
RASAL1 interacts with JUN (BIND) [PMID 15546613]; KMT2A (BIND) [PMID 15960974]; MYC (BIND) [PMID 12857727]; NAPRT (BioGRID) [PMID 22863883]; NCOR1 (BIND) [PMID 15531890]; NCOR2 (BIND) [PMID 15531890]; PITX1 (BIND) [PMID 15960973]; RBL2 (BIND) [PMID 15525513]; RPS6KA3 (BioGRID) [PMID 22863883]; RRAGB (BioGRID) [PMID 22863883]; SH2D3A (BioGRID) [PMID 33961781]; SMARCA4 (BIND) [PMID 15616580]; SMARCA5 (BIND) [PMID 15616580]; SP1 (BIND) [PMID 15550242]; SSRP1 (BIND) [PMID 15616580]; STAT5A (BIND) [PMID 15735688]; TOP3B (BioGRID) [PMID 35748872]; TP53 (BIND) [PMID 15735750, 15897882, 16009130].